Organism: Mus musculus
Source: Alliance of Genome Resources disease annotations
Evidence codes: IEA electronic annotation

Associated genes (1):
- Rbbp7 (retinoblastoma binding protein 7, chromatin remodeling factor): implicated via orthology, IEA based on RBBP7 (Hsa)

Disease: X-linked spermatogenic failure 9
A spermatogenic failure that is characterized by male infertility due to nonobstructive azoospermia resulting from maturation arrest that has material basis in hemizygous mutation in the RBBP7 gene on chromosome Xp22.
Identifier: DOID:0061177
Synonyms: SPGFX9
Parent terms: is a X-linked recessive disease; is a spermatogenic failure
